Organism: Homo sapiens
Source: ChEA3 tissue library, adipose
Content: genes co-expressed with the factor in samples of this tissue

Co-expressed genes (300):
DNMT1, DIAPH1, DOCK10, RBL1, NCOA3, ELF4, OSBPL3, MAP4K4, RBFOX2, CIT, MYO19, MGAT5, GPSM2, RALGPS2, TPM3, CAD, LIG1, CHD3, ITGA4, NDE1, FANCI, KNTC1, TSHZ3, DUSP18, ZEB1,
IPO5, AP2B1, SENP1, PPFIBP1, RNF24, GLI3, CENPK, FANCA, DCAF7, AXL, ADCY7, CEP164, WIPF1, FAM180A, MED14, E2F2, EXO1, PRKCA, CCDC136, ITGA10, MYOF, TTLL4, KDM1B, INCENP, RAD18,
SMC2, CIP2A, STK10, EHD3, GMPS, CDCA2, PRR11, FBXO5, FCHSD1, TOPBP1, MBP, ITPR3, SMARCC1, CKAP5, MAPK13, PASK, MCM10, HELLS, FIP1L1, POLQ, CDCA7, ATP8B2, SLIT2, HACD4, ESPL1,
ILF3, ADAMTSL1, TEX10, ZNF618, PAQR8, SUPT16H, TPP2, EPB41L3, POLA2, LMNB1, PRDM8, CAPN2, BLM, SMCR8, KIF14, CHEK1, KIF18B, KIF20B, FAM120A, CHAMP1, MSH2, CCNK, NIBAN1, CAP1, GAL3ST4,
CHST11, ADAM10, SIPA1L3, MCM4, MCM6, MKI67, COTL1, GINS1, PLEKHG4, TICRR, ECT2, SGTB, TMOD3, CHML, KLF12, NUP160, GTF3C4, PAK1, SART3, COL6A3, PSRC1, WDHD1, MYO9B, PHF19, SMAD3,
LRRFIP2, TIMELESS, APOBEC3F, POGLUT3, GLG1, NAT10, GPR161, HJURP, TIPE3, ERCC6L, SLC44A1, EDEM1, SYNJ2, POLE2, ANKRD27, ARHGAP11A, CDCA7L, GJA3, SLFN11, POLE, CDC7, NEIL3, ANKRD13A, POLR3A, ETV5,
SLC35F2, HDLBP, KIF18A, RIN1, QSER1, KIF11, C18orf54, GCNT1, KIAA0753, MYO1B, CDC45, TACC3, KIF23, HASPIN, GEMIN4, DDX46, SYNGAP1, MILR1, PRRX1, DDX27, KIF2C, CENPE, SAMHD1, ADAMTS14, PIGCP1,
CERKL, HDAC1, TUBB3, KIF24, GPRIN1, FUS, RAC2, CEP78, MYBL1, ANPEP, NCAPH, RAD54L, SYT11, CEP135, NCAPD2, IQGAP1, BUB1, ZWILCH, CLDN11, HMGA1, SYTL2, SLC43A3, ATAD2, SSRP1, BAZ1B,
CDC25B, CENPO, TCOF1, NCAPG, CBFB, RALGAPB, HS2ST1, ANLN, GINS2, CNTROB, BRCA2, POLR2A, SLC17A9, NEK2, MCOLN2, TCF19, NAGS, TMPO, ERLIN1, KNL1, TMEM131, CHEK2, SKA3, XPC, VIM,
PRR16, ORC1, MTBP, KIFC1, SEC31A, CDK5RAP2, SMAGP, DEK, CORO2B, MTCL1, MAST2, CENPF, BRIP1, TRBV13, ARL4C, RUMY2, PCDHGC3, MVP, RBM12, GIT2, SH2B3, PRKDC, KIF15, TCF12, HMGXB4,
MELK, NIN, VAV2, ETV1, KRT8P14, ASPM, RAB27A, CALM3, CDK19, PDP1, MSH6, TP53, DDIAS, DAXX, RAD51AP1, MICAL1, PLK4, ZNF496, PCLAF, TTK, BCLAF1, WDFY2, SEC23IP, ZBTB38, ATP1A1,
EPG5, TCERG1, KIF3A, PHF21A, SSX2IP, SRPK1, PDE7A, SMKR1, DTL, STX2, TPR, PSD4, CBX5, RAPGEF6, RGS17, FBXO41, CDC6, FOXRED2, PDGFRA, TRIP13, SUSD3, CD109, PARP4, ZBTB39, NDST2

Transcription factor: TRERF1 (transcriptional regulating factor 1)
